# ornithine decarboxylase activator activity

Organism: Gallus gallus
Source: Gene Ontology annotations
Aspect: molecular function
Evidence codes: IBA biological aspect of ancestor; IEA electronic annotation

Binds to and increases ornithine decarboxylase activity.

Genes annotated directly (1):
- AZIN1 (antizyme inhibitor 1): enables, IEA; IBA

Identifier: GO:0042978
Parent terms: is a enzyme activator activity; is a ornithine decarboxylase regulator activity
